SPATC1L (Homo sapiens): relations recorded in MSigDB transcription factor motif sets

SPATC1L has its expression controlled by EBF2; MYOD1; NHLH1; OR5I1; TCF3.